# Coronary Artery Disease

Organism: Homo sapiens
Source: miEAA, miRWalk Diseases mature

microRNAs (4):
- hsa-miR-1-3p
- hsa-miR-216a-5p
- hsa-miR-217-5p
- hsa-miR-31-5p
